Organism: Homo sapiens
Source: Enrichr library Azimuth 2023
Set type: marker genes of a cell type
Resource: https://azimuth.hubmapconsortium.org/

Genes (9):
- ANK1 (ankyrin 1)
- CD36 (CD36 molecule (CD36 blood group))
- EPB41 (erythrocyte membrane protein band 4.1)
- HBA1 (hemoglobin subunit alpha 1)
- HBA2 (hemoglobin subunit alpha 2)
- HBG1 (hemoglobin subunit gamma 1)
- SLC25A37 (solute carrier family 25 member 37)
- SPTA1 (spectrin alpha, erythrocytic 1)
- TFRC (transferrin receptor)

Gene set: Fetal Development-L1-Erythroblasts
